response to aldosterone
Sus scrofa, Gene Ontology annotations

Any process that results in a change in state or activity of a cell or an organism (in terms of movement, secretion, enzyme production, gene expression, etc.) as a result of an aldosterone stimulus.

Identifier: GO:1904044
Parent terms: is a response to mineralocorticoid; is a response to alcohol; is a response to ketone
Aspect: biological process
Evidence codes: IEA electronic annotation

Genes annotated directly (2):
- SLC12A3 (solute carrier family 12 member 3): involved in, IEA
- WNK4 (WNK lysine deficient protein kinase 4): involved in, IEA
